# regulation of transmembrane receptor protein serine/threonine kinase signaling pathway (GO:0090092)

Organism: Danio rerio
Source: FishEnrichr library GO Biological Process 2018
Set type: genes annotated to a Gene Ontology biological process

Genes (14):
- acvr1l (activin A receptor, type 1 like)
- bmper (BMP binding endothelial regulator)
- dab2 (DAB adaptor protein 2)
- fstl1a (follistatin like 1a)
- fstl1b (follistatin like 1b)
- gdf6a (growth differentiation factor 6a)
- rbms3 (RNA binding motif, single stranded interacting protein)
- rlim (ring finger protein, LIM domain interacting)
- smoc2 (SPARC related modular calcium binding 2)
- tfap2b (transcription factor AP-2 beta)
- tgif1 (TGFB-induced factor homeobox 1)
- twsg1b (twisted gastrulation BMP signaling modulator 1b)
- zdhhc13 (zDHHC palmitoyltransferase 13)
- znf703 (zinc finger protein 703)
